Organism: Macaca mulatta
Source: Gene Ontology annotations
Aspect: biological process
Evidence codes: IEA electronic annotation

Genes annotated directly (2):
- CHRNA1 (cholinergic receptor nicotinic alpha 1 subunit): involved in, IEA
- CHRND (cholinergic receptor nicotinic delta subunit): involved in, IEA

Further genes annotated to more specific terms (21):
CHRNB1, CHRNE, CHRNG, GAA, JSRP1, MAP1A, MB, MYH14, MYH3, MYH6, PVALEF, STAC, STAC2, STAC3, SYNM, TNNC2, TNNI1, TNNI2, TNNT1, TNNT3, VTI1A

GO term: musculoskeletal movement
The movement of an organism or part of an organism using mechanoreceptors, the nervous system, striated muscle and/or the skeletal system.
Identifier: GO:0050881
Parent terms: is a multicellular organismal movement; is a neuromuscular process
Child terms with annotated genes: skeletal muscle contraction (21); voluntary musculoskeletal movement (2)
